sensorineural hearing loss
Rattus norvegicus, Alliance of Genome Resources disease annotations

An inner ear disease that is characterized by hearing loss resulting from damage to the cochlea, auditory nerve and/or brainstem.

Identifier: DOID:10003
Synonyms: central hearing loss; cochlear hearing loss; perceptive deafness; perceptive hearing loss; perceptive hearing loss or deafness; sensorineural deafness
Parent terms: is a inner ear disease; is a Hearing Loss
Child terms with annotated genes: Usher syndrome (17); autosomal dominant nonsyndromic deafness (73); autosomal recessive nonsyndromic deafness (93); X-linked nonsyndromic deafness (10); Bart-Pumphrey syndrome (1); Bjornstad syndrome (1); Athabaskan brainstem dysgenesis syndrome (1); Brown-Vialetto-Van Laere syndrome (2); Townes-Brocks syndrome (5); autosomal dominant cerebellar ataxia, deafness and narcolepsy (1); cortical deafness (17); EAST syndrome (6); MYH-9 related disease (4); Pendred syndrome (2); Griscelli syndrome (5); hypoparathyroidism-deafness-renal disease syndrome (1); combined pituitary hormone deficiency 3 (1); autosomal recessive distal renal tubular acidosis 3 with or without sensorineural hearing loss (1); early-childhood-onset neurodegeneration with retinitis pigmentosa, sensorineural hearing loss, and demyelinating peripheral neuropathy (1); otospondylomegaepiphyseal dysplasia, autosomal recessive (1); autosomal recessive spinocerebellar ataxia 19 (1); Heimler syndrome 1 (1); split hand-foot malformation 1 with sensorineural hearing loss (1); ocular albinism with sensorineural deafness (1); thiamine-responsive megaloblastic anemia syndrome (3); Donnai-Barrow syndrome (1); Bartter disease type 4A (1); Bartter disease type 4b (2); Charcot-Marie-Tooth disease type 1E (1); Charcot-Marie-Tooth disease type 2J (1); Charcot-Marie-Tooth disease X-linked recessive 4 (1); dilated cardiomyopathy 1J (1); Wolfram syndrome 2 (1); uveal coloboma-cleft lip and palate-intellectual disability (1); histiocytosis-lymphadenopathy plus syndrome (1); craniofacial-deafness-hand syndrome (1); Vohwinkel syndrome (1); dominant optic atrophy plus syndrome (1); palmoplantar keratoderma-deafness syndrome (1); Marshall syndrome (1); corneal dystrophy-perceptive deafness syndrome (1); DOORS syndrome (1); high myopia-sensorineural deafness syndrome (1); Ayme-Gripp syndrome (1); aminoglycoside-induced deafness (1); spondyloepiphyseal dysplasia, sensorineural hearing loss, intellectual developmental disorder, and Leber congenital amaurosis (1); Johanson-Blizzard syndrome (1)
Evidence codes: IAGP association of genotype and phenotype; IEA electronic annotation; IEP expression pattern; IMP mutant phenotype

Associated genes (130):
- Wfs1 (wolframin ER transmembrane glycoprotein): implicated via orthology, IEA based on WFS1 (Hsa)
- Myo1a (myosin IA): implicated via orthology, IEA based on MYO1A (Hsa)
- Nherf1 (NHERF family PDZ scaffold protein 1): implicated via orthology, IEA based on nherf1a (Dre)
- Mbl2 (mannose binding lectin 2): implicated via orthology, IEA based on MBL2 (Hsa)
- Serpine1 (serpin family E member 1): implicated via orthology, IEA based on SERPINE1 (Hsa)
- Iars2 (isoleucyl-tRNA synthetase 2, mitochondrial): implicated via orthology, IEA based on IARS2 (Hsa)
- Gstt1 (glutathione S-transferase theta 1): implicated via orthology, IEA based on GSTT1 (Hsa)
- F2 (coagulation factor II, thrombin): implicated via orthology, IEA based on F2 (Hsa)
- Myh14 (myosin heavy chain 14): implicated via orthology, IEA based on MYH14 (Hsa)
- Il2 (interleukin 2): implicated via orthology, IEA based on IL2 (Hsa)
- Itga2 (integrin subunit alpha 2): implicated via orthology, IEA based on ITGA2 (Hsa)
- Mmp1b (matrix metallopeptidase 1b (interstitial collagenase)): implicated via orthology, IEA based on MMP1 (Hsa)
- Arrb2 (arrestin, beta 2): implicated via orthology, IEA based on Arr2 (Dme)
- Naa80 (N(alpha)-acetyltransferase 80, NatH catalytic subunit): implicated via orthology, IEA based on NAA80 (Hsa)
- Il4r (interleukin 4 receptor): implicated via orthology, IEA based on IL4R (Hsa)
- Ccs (copper chaperone for superoxide dismutase): implicated via orthology, IEA based on CCS1 (Sce)
- Cdh23 (cadherin-related 23): implicated via orthology, IEA based on CDH23 (Hsa)
- Gata3 (GATA binding protein 3): implicated via orthology, IEA based on GATA3 (Hsa)
- Atoh1 (atonal bHLH transcription factor 1): implicated via orthology, IEA based on ato (Dme)
- Gap43 (growth associated protein 43): marker, IEP PMID:22428005
- Bdnf (brain-derived neurotrophic factor): marker, IEP PMID:17168119; IEP PMID:17275194
- Gas2 (growth arrest-specific 2): implicated via orthology, IEA based on Gas2 (Mmu)
- Myo7a (myosin VIIA): implicated via orthology, IEA based on MYO7A (Hsa)
- Dnaaf4 (dynein axonemal assembly factor 4): implicated via orthology, IEA based on Dnaaf4 (Dme)
- Mtr (5-methyltetrahydrofolate-homocysteine methyltransferase): implicated via orthology, IEA based on MTR (Hsa)
- RT1-M2 (RT1 class Ib, locus M2): implicated via orthology, IEA based on HLA-B (Hsa)
- Nat1 (N-acetyltransferase 1): implicated via orthology, IEA based on NAT2 (Hsa)
- RT1-M10-ps4 (RT1 class I, locus M10, pseudogene 4): implicated via orthology, IEA based on HLA-B (Hsa)
- Gjb2 (gap junction protein, beta 2): marker, IEP PMID:23827367; IEP PMID:15224875 | implicated via orthology, IEA based on GJB2 (Hsa)
- Nos3 (nitric oxide synthase 3): implicated via orthology, IEA based on NOS3 (Hsa)
- Atoh7 (atonal bHLH transcription factor 7): implicated via orthology, IEA based on ato (Dme)
- Mmp1 (matrix metallopeptidase 1): implicated via orthology, IEA based on MMP1 (Hsa)
- Diaph1 (diaphanous-related formin 1): implicated via orthology, IEA based on DIAPH1 (Hsa)
- Opn4 (opsin 4): implicated via orthology, IEA based on Rh5 (Dme), Rh6 (Dme)
- RT1-CE1 (RT1 class I, locus1): implicated via orthology, IEA based on HLA-B (Hsa)
- Dnah17 (dynein, axonemal, heavy chain 17): implicated via orthology, IEA based on Dhc93AB (Dme)
- Gstm1 (glutathione S-transferase mu 1): implicated via orthology, IEA based on GSTM1 (Hsa)
- Slc12a2 (solute carrier family 12 member 2): implicated via orthology, IEA based on SLC12A2 (Hsa) | marker, IEP PMID:23827367
- Gstm2 (glutathione S-transferase mu 2): implicated via orthology, IEA based on GSTM1 (Hsa)
- Sod2 (superoxide dismutase 2): marker, IEP PMID:15109710; IEP PMID:24505357 | implicated via orthology, IEA based on SOD2 (Hsa)
- Tnf (tumor necrosis factor): implicated via orthology, IEA based on TNF (Hsa) | marker, IEP PMID:19051071
- Bcap31 (B-cell receptor-associated protein 31): implicated via orthology, IEA based on BCAP31 (Hsa)
- Zmynd10 (zinc finger, MYND-type containing 10): implicated via orthology, IEA based on Zmynd10 (Dme)
- Sirt3 (sirtuin 3): marker, IEP PMID:24505357
- Vps33b (VPS33B, late endosome and lysosome associated): implicated via orthology, IEA based on VPS33B (Hsa)
- Slc44a4 (solute carrier family 44, member 4): implicated via orthology, IEA based on slc44a4 (Dre)
- Pnpt1 (polyribonucleotide nucleotidyltransferase 1): implicated via orthology, IEA based on PNPT1 (Hsa)
- Tmprss3 (transmembrane serine protease 3): implicated via orthology, IEA based on TMPRSS3 (Hsa)
- Fgf3 (fibroblast growth factor 3): implicated via orthology, IEA based on FGF3 (Hsa)
- Gja1 (gap junction protein, alpha 1): implicated via orthology, IEA based on GJA1 (Hsa)
- Tmie (transmembrane inner ear): implicated via orthology, IEA based on TMIE (Hsa)
- Slitrk6 (SLIT and NTRK-like family, member 6): implicated via orthology, IEA based on Slitrk6 (Mmu)
- RT1-Db2 (RT1 class II, locus Db2): implicated via orthology, IEA based on HLA-DRB1 (Hsa)
- Gpx3 (glutathione peroxidase 3): implicated via orthology, IEA based on GPX3 (Hsa)
- RT1-A2 (RT1 class Ia, locus A2): implicated via orthology, IEA based on HLA-B (Hsa)
- Pon2 (paraoxonase 2): implicated via orthology, IEA based on PON2 (Hsa)
- Atp1a1 (ATPase Na+/K+ transporting subunit alpha 1): marker, IEP PMID:23827367
- Gsdme (gasdermin E): implicated via orthology, IEA based on GSDME (Hsa)
- F5 (coagulation factor V): implicated via orthology, IEA based on F5 (Hsa)
- Icam1 (intercellular adhesion molecule 1): implicated, IMP PMID:19213042
- Rrm2b (ribonucleotide reductase regulatory TP53 inducible subunit M2B): implicated via orthology, IEA based on RRM2B (Hsa)
- RT1-CE11 (RT1 class I, locus CE11): implicated via orthology, IEA based on HLA-B (Hsa)
- Nat2 (N-acetyltransferase 2): implicated via orthology, IEA based on NAT2 (Hsa)
- Kcnj10 (potassium inwardly-rectifying channel, subfamily J, member 10): marker, IEP PMID:23827367
- Tmc1 (transmembrane channel-like 1): implicated via orthology, IEA based on TMC1 (Hsa)
- Mthfr (methylenetetrahydrofolate reductase): implicated via orthology, IEA based on MTHFR (Hsa)
- Il6 (interleukin 6): marker, IEP PMID:16429448 | marker via orthology, IEA based on IL6 (Hsa) | implicated via orthology, IEA based on IL6 (Hsa)
- Slc26a5 (solute carrier family 26 member 5): marker, IEP PMID:19111601 | implicated via orthology, IEA based on SLC26A5 (Hsa)
- Dnai2 (dynein, axonemal, intermediate chain 2): implicated via orthology, IEA based on Dnai2 (Dme)
- Clcnka (chloride voltage-gated channel Ka): implicated via orthology, IEA based on CLCNKA (Hsa)
- Bsnd (barttin CLCNK type accessory subunit beta): implicated via orthology, IEA based on BSND (Hsa)
- Ednrb (endothelin receptor type B): implicated, IAGP PMID:21915282; IAGP (Ednrb<sl>) PMID:21915282
- Gjb6 (gap junction protein, beta 6): implicated via orthology, IEA based on GJB6 (Hsa)
- Patj (PATJ, crumbs cell polarity complex component): implicated via orthology, IEA based on inaD (Dme)
- Arc (activity-regulated cytoskeleton-associated protein): marker, IEP PMID:17275194
- Dnah9 (dynein, axonemal, heavy chain 9): implicated via orthology, IEA based on Dhc93AB (Dme)
- Cntn1 (contactin 1): marker, IEP PMID:22044737
- Tbc1d24 (TBC1 domain family, member 24): implicated via orthology, IEA based on TBC1D24 (Hsa)
- Eya4 (EYA transcriptional coactivator and phosphatase 4): implicated via orthology, IEA based on EYA4 (Hsa)
- Cfi (complement factor I): marker, IEP PMID:23727008
- Ngf (nerve growth factor): marker via orthology, IEA based on NGF (Hsa)
- Gad1 (glutamate decarboxylase 1): marker, IEP PMID:22428005
- Proc (protein C, inactivator of coagulation factors Va and VIIIa): implicated via orthology, IEA based on PROC (Hsa)
- RT1-A1 (RT1 class Ia, locus A1): implicated via orthology, IEA based on HLA-B (Hsa)
- Cat (catalase): marker, IEP PMID:15109710; IEP PMID:10220857 | marker via orthology, IEA based on CAT (Hsa) | implicated via orthology, IEA based on CAT (Hsa)
- RT1-CE2 (RT1 class I, locus CE2): implicated via orthology, IEA based on HLA-B (Hsa)
- Gpsm2 (G-protein signaling modulator 2): implicated via orthology, IEA based on GPSM2 (Hsa)
- Lta (lymphotoxin alpha): implicated via orthology, IEA based on LTA (Hsa)
- Sod1 (superoxide dismutase 1): implicated via orthology, IEA based on SOD1 (Hsa)
- Apoe (apolipoprotein E): implicated via orthology, IEA based on APOE (Hsa)
- Ptgds (prostaglandin D2 synthase): marker, IEP PMID:23827367
- Edn1 (endothelin 1): implicated via orthology, IEA based on EDN1 (Hsa)
- Ogg1 (8-oxoguanine DNA glycosylase): implicated via orthology, IEA based on OGG1 (Hsa)
- RT1-CE16 (RT1 class I, locus CE16): implicated via orthology, IEA based on HLA-B (Hsa)
- Slc7a14 (solute carrier family 7, member 14): implicated via orthology, IEA based on Slc7a14 (Mmu)
- Atp1b1 (ATPase Na+/K+ transporting subunit beta 1): marker, IEP PMID:23827367
- Whrn (whirlin): implicated via orthology, IEA based on WHRN (Hsa)
- H2-m10.6l (histocompatibility 2, M region locus 10.6 like): implicated via orthology, IEA based on HLA-B (Hsa)
- Dnah8 (dynein, axonemal, heavy chain 8): implicated via orthology, IEA based on Dhc1 (Dme)
- Camk2b (calcium/calmodulin-dependent protein kinase II beta): marker, IEP PMID:23558232
- Myh9 (myosin, heavy chain 9): implicated via orthology, IEA based on MYH9 (Hsa)
- Camk2a (calcium/calmodulin-dependent protein kinase II alpha): marker, IEP PMID:23558232
- Myo15a (myosin XVA): implicated via orthology, IEA based on MYO15A (Hsa)
- Gabra1 (gamma-aminobutyric acid type A receptor subunit alpha 1): marker, IEP PMID:22428005
- Atp1a3 (ATPase Na+/K+ transporting subunit alpha 3): implicated via orthology, IEA based on ATP1A3 (Hsa)
- Myo6 (myosin VI): implicated via orthology, IEA based on MYO6 (Hsa)
- Igf1 (insulin-like growth factor 1): marker via orthology, IEA based on IGF1 (Hsa)
- Tecta (tectorin alpha): implicated via orthology, IEA based on TECTA (Hsa)
- Hspa1l (heat shock protein family A (Hsp70) member 1 like): implicated via orthology, IEA based on HSPA1L (Hsa)
- Nob1 (NIN1 (RPN12) binding protein 1 homolog): marker, IEP PMID:21219967
- Nr3c1 (nuclear receptor subfamily 3, group C, member 1): marker, IEP PMID:31071644
- RT1-CE14 (RT1 class I, locus CE14): implicated via orthology, IEA based on HLA-B (Hsa)
- Mrps12 (mitochondrial ribosomal protein S12): implicated via orthology, IEA based on tko (Dme)
- Slc7a8 (solute carrier family 7 member 8): implicated via orthology, IEA based on Slc7a8 (Mmu)
- Ggps1 (geranylgeranyl diphosphate synthase 1): implicated via orthology, IEA based on GGPS1 (Hsa)
- Gjb3 (gap junction protein, beta 3): implicated via orthology, IEA based on GJB3 (Hsa)
- RT1-Ba (RT1 class II, locus Ba): implicated via orthology, IEA based on HLA-DQA1 (Hsa)
- Sell (selectin L): marker, IEP PMID:22044737
- Ifng (interferon gamma): implicated via orthology, IEA based on IFNG (Hsa)
- Hspa1a (heat shock protein family A (Hsp70) member 1A): implicated via orthology, IEA based on HSPA1A (Hsa)
- RT1-S3 (RT1 class Ib, locus S3): implicated via orthology, IEA based on HLA-B (Hsa)
- Hspa1b (heat shock protein family A (Hsp70) member 1B): implicated via orthology, IEA based on HSPA1B (Hsa)
- Nat3 (N-acetyltransferase 3): implicated via orthology, IEA based on NAT2 (Hsa)
- RT1-Db1 (RT1 class II, locus Db1): implicated via orthology, IEA based on HLA-DRB1 (Hsa)
- Calb1 (calbindin 1): marker, IEP PMID:22428005
- Tmtc2 (transmembrane O-mannosyltransferase targeting cadherins 2): implicated via orthology, IEA based on TMTC2 (Hsa)
- Kcnq4 (potassium voltage-gated channel subfamily Q member 4): implicated via orthology, IEA based on KCNQ4 (Hsa)
- Scarb1 (scavenger receptor class B, member 1): implicated via orthology, IEA based on santa-maria (Dme)
- Tbx1 (T-box transcription factor 1): implicated via orthology, IEA based on TBX1 (Hsa)
- Strc (stereocilin): implicated via orthology, IEA based on STRC (Hsa)

Further genes annotated to more specific terms (193):
Marveld2, Serpinb6b, Tmem132e, Zmat2, Myo3a, Adgrv1, Mitf, Dspp, Slc19a1, Pou3f4, Serpinb6el1, Atp6v1b1, Cldn14, Grb2, Slc19a2, Tspear, Slc26a4, Espnl, Timm8a1-ps1, Ppip5k2, Kars1, Pmp22, Lhfpl4, Clic5, Minar2,
Ush1c, Dlx5, Map1b, Spns2, Pex1, Timm13, Actbl2, Hgf, Otogl, Thoc1, Timm8b, Fdxr, Grap, Actg1l1, Col11a1, Trmu, Cabp2, Pcdh15, Pkhd1l1, Dnmt1, Coch, S1pr2, Maf, Pjvk, Klc4,
Mir96, Syne4, Pi4kb, Slc4a7, Gprasp2, Homer2, Nlrp3, Grxcr1, Diablol1, Ceacam16, Loxhd1, Slc4a11, Clrn1, Tmtc4, Ubr1, Kcnj14, Mpz, Tprn, Trpv4, Ildr1, Atp6v0a4, Slc9a1, Sall3, Abcc1, Usp48,
Greb1l, Bdp1, Nars2, Lhfpl5, Pde1c, Prpsap1, Diaph3, Trrap, Met, Dcdc2a, Gpr156, Sall4, Clrn2, Otog, Cib2, Otoa, Kitlg, Mlph, Esrrb, Opa1, Prps1, Serpinb6e, Slc19a3, Serpinb6a, Actb,
Ush1g, Lhfpl3, Acta2, Gipc3, Diablo, Slc17a8, Timm8a1, Rdx, Otof, Col11a2, Sall1, P2rx2, Pdzd7, Pou4f3, Foxi1, Ccdc50, Prpsap2, Actg1-ps4, Myo5a, Lhx3, Pax3, Cd164, Prps1l3, Kcnj16, Rest,
Cdc14b, Crym, Actc1, Smpx, Kcnj12, Ptprq, Msrb3, Tnc, Hars1, Mcm2, Col4a6, Yap1, Slc52a3, Stx4, Eps8l2, Afg2b, Wbp2, Dact1, Cdc14a, Kcnj2, Aifm1, Myh10, Grxcr2, Triobp, Hars2,
Bcs1l, Six1, Kcnj4, Osbpl2, Eps8, Ror1, Myh11, Atp2b2, Acta1, Espn, Myo5b, Adcy1, Clcnkb, Ush2a, Ripor2, Grhl2, Arsg, Atp11a, Slc29a3, Prps1l1, Sall2, Rab27a, Actg2, Pls1, Nmnat1,
Mpzl2, Dmxl2, Lrp2, Esrp1, Cldn9, Gab1, Tomt, Hoxa1, Cisd2, Actg1, Slc52a2, Myo5c, Lmx1a, Tmem43, Elmod3, Timm8a2, Diaph2, Epha10
